Organism: Xenopus laevis
Source: Alliance of Genome Resources disease annotations
Evidence codes: IEA electronic annotation

Associated genes (1):
- tnnt2.L (troponin T2, cardiac type L homeolog): implicated via orthology, IEA based on TNNT2 (Hsa)

Disease: hypertrophic cardiomyopathy 2
A familial hypertrophic cardiomyopathy that has material basis in heterozygous mutation in the cardiac troponin-T2 gene (TNNT2).
Identifier: DOID:0110308
Synonyms: cardiomyopathy familial hypertrophic 2; CMH2
Parent terms: is a familial hypertrophic cardiomyopathy
